# 1-pyrroline-5-carboxylate dehydrogenase activity (GO:0003842)

Organism: Homo sapiens
Source: miEAA, GO Annotations indirect mature

microRNAs (14):
hsa-miR-128-3p hsa-miR-3190-3p hsa-miR-3529-5p hsa-miR-379-5p hsa-miR-3915 hsa-miR-3927-3p hsa-miR-3928-3p hsa-miR-4476 hsa-miR-4524b-3p hsa-miR-4690-3p hsa-miR-5685 hsa-miR-6831-5p hsa-miR-6856-3p hsa-miR-6876-5p
